# UAUACGG

Organism: Homo sapiens
Source: miEAA, miRBase Seed family mature

microRNAs (1):
hsa-let-7e-3p
